# distal arthrogryposis type 1A

Organism: Saccharomyces cerevisiae S288C
Source: Alliance of Genome Resources disease annotations
Evidence codes: IEA electronic annotation

A distal arthrogryposis type 1 that has material basis in heterozygous mutation in the TPM2 gene on chromosome 9p13.3.

Associated genes (1):
- TPM1 (tropomyosin TPM1): implicated via orthology, IEA based on TPM2 (Hsa)

Identifier: DOID:0111597
Synonyms: DA1A
Parent terms: is a autosomal dominant disease; is a distal arthrogryposis type 1
